retinitis pigmentosa
Homo sapiens, Harmonizome dataset DISEASES Text-mining Gene-Disease Association Evidence Scores

A retinal degeneration characterized by the gradual deterioration of the photoreceptors or the retinal pigment epithelium of the retina leading to progressive sight loss. (Human Disease Ontology, DOID_10584)

Set type: disease
Association: gene-disease associations from automated text-mining of biomedical literature
Measurement: association by text-mining

Genes (435):
RHO, RPGR, PRPF31, USH2A, CRB1, PLIN2, ABCA4, NPTX2, MYO7A, PDE6B, TULP1, PRPF8, IMPDH1, PRPF3, EYS, PRPH2, ROM1, NRL, CRX, USH1C, PCDH15, CDH23, NR2E3, RP9, MERTK,
RPE65, RPGRIP1, PDE6A, CNGB1, ARL3, CERKL, RLBP1, PRCD, PCARE, FAM161A, RP2, USH1G, SNRNP200, CRB2, GUCY2D, RCVRN, GRK1, CNTF, WHRN, AIPL1, DHDDS, PDE6G, CEP290, CLRN1, MFRP,
NXNL1, LCA5, PRPF4, ADGRV1, RDH12, TOPORS, KLHL7, PALS1, FLVCR1, IMPG2, NPHP1, RRH, BBS1, NXNL2, TTC8, PHYH, MAK, MKKS, FSCN2, PRPF6, OPN4, NPHP4, IQCB1, RBP3, RDH5,
CFAP418, CA4, CERK, BBS4, TBCC, SRPX, TTPA, ABHD12, IMPG1, NDUFA3, TUB, MPDZ, TFPT, WDR19, TULP3, RP1L1, PDE6D, DYNLT3, BBS2, CRB3, TULP2, ARL6, ARR3, GABRR1, BBS7,
FAM161B, RD3, CNOT3, CDHR1, LZTFL1, CNGA1, RIMS1, GSK3B, RGR, NPHP3, OTC, SPATA7, KIF3A, CYBB, GDNF, POC1B, OGFRL1, RP1, NYX, BBS12, ZNF513, BBS10, ARL2, INO80B, GABRR2,
RPGRIP1L, BBS5, EFTUD2, DHX38, KLHL23, F13B, SDCCAG8, PDZD7, ELOVL4, CC2D2A, PANK2, INVS, VSX2, SLC48A1, PDE6C, TBCCD1, GNAT1, SAG, CAST, OFD1, DNAH8, GJD4, PDC, AIFM1, RNPC3,
FIZ1, LIN7A, NMNAT1, SEMA4A, NDP, CCDC66, PNISR, SMAP1, RGS16, SLC49A3, DCX, GUCA1B, CEP68, DNAI1, VSTM1, ARF4, COG6, RING1, KIZ, C1QTNF5, LRAT, IMPDH2, KRABD4, OPN1SW, CEP250,
GK, SNU13, OR1E1, PATJ, JAKMIP1, NPR1, GUCY2C, ORMDL2, NAA38, KHDRBS2, LRRC18, SLC7A14, DNAH11, CANX, COQ4, C19orf12, XK, GUCA1A, DNAH5, GH2, NOP58, MAP1A, RDH8, VTI1B, COQ8B,
CACNA2D4, FGF2, SRSF2, CNGB3, IFT20, TENT5A, GLUL, RHBDD2, SEC63, RHOD, RTN2, CLN3, CAPN5, CETN3, CALB1, HACL1, RCC1, GINS1, ATF6, ORMDL1, BEST1, EHBP1, RPS11, LGSN, GMPR2,
CLDN19, KEL, CNGA3, ANKRD42, ADM2, MKS1, OPN5, GNGT2, SLC19A2, IDH3B, TARM1, PRKCG, SEC14L1, RGS9, RDH10, MAST2, PSIP1, ATP5PD, RAB8A, BDNF, EGFLAM, BTAF1, CRYAA, VPS54, DDX19B,
SEMA4C, HERC3, ERN1, CCDC28B, COQ6, MYL4, PIM1, PELI1, TIMP3, PMM2, PROM1, MAP2, RPL30, FRMD6, CDK16, GJB2, USP11, GUCY2F, GNGT1, NINL, IFT88, OLFM3, APPL1, GUK1, MTTP,
RAB28, UXT, TXN, CHST7, PDIA2, MVK, SLC1A4, MYO9A, PARD6A, ZNF41, PLBD2, URI1, PEX7, RPS12, CNDP1, LIN7C, CNTLN, BSN, CKAP5, GUCA2A, EDEM1, NME8, OPN3, NEK2, KIFC3,
MAP4, ARL2BP, GJB5, RPS9, RIPK1, SKIC2, ZNF81, ARRB1, SCRN1, PMM1, HMOX2, IFT57, SCP2, DGKE, ESCO1, PPM1B, CC2D1A, EDN2, DCTN2, MT4, PJVK, RHBDL1, SPAG5, HESX1, PRICKLE2,
DNAI2, RPAP3, NRDC, XBP1, ITGA8, CHML, AIF1, OSCAR, LPCAT1, ARAP2, RAB40AL, PKD2, CKM, PART1, DNM3, ADAMTS18, GNPTG, ELOVL5, OAT, ERG, PID1, EHD1, SLC4A3, ALDH18A1, GNAZ,
TNPO1, MTOR, ARL13B, SKP1, BRWD1, FGF1, KCNJ16, CYP4V2, GNAI3, EEF1A1P6, SYNJ1, RPIA, RPS3, CRYM, APOB, NGF, DGKZ, VSX1, KIN, MPP3, RNF8, BBS9, ASAP1, THY1, NOL3,
PAX6, KCNV2, SLC4A7, ACTR2, ARSI, VPS13B, RGPD3, SLC17A7, GNB1, GALK1, DYNLT1, UNC119, STT3A, DNTT, DCTN1, HK1, SLC9A7, CP, GRIP1, ZKSCAN7, OPTC, CARD17P, LARGE2, OPA1, KCNJ10,
TBX20, TH, TYRO3, ATXN2, SFRP2, GFAP, COX10, PHLPP2, MAPT, CLU, CHM, HCN1, C5AR2, USB1, OTX1, MAP4K4, CTNND1, FDXR, PDSS2, PTTG1, PEX6, DDX47, VSNL1, VCP, NEUROD1,
COQ2, ASPA, GH1, FLVCR2, CX3CR1, GAN, COQ9, INPP5A, KCNMA1, FRZB
